# p005

Organism: Homo sapiens
Source: Harmonizome dataset GeneRIF Biological Term Annotations
Set type: biological term
Association: gene-biological term associations from literature-supported statements describing functions of genes
Measurement: association by literature curation

Genes (147):
CDKN2D, CETP, MAPK14, RRM1, MTR, CASP3, CYP2C19, NPPB, S100A8, AGTR1, HLA-C, MMP9, MUC13, NLRP3, PRDX3, FH, SELE, SELL, HTRA2, FLT1, APOA4, PPP1R1B, MIR146A, AGT, MIR210,
ADIPOR2, NUCB2, IGF1, ACE, APOE, PCSK2, PEBP1, OR7D4, RETN, SFTPD, FCGR3A, S100A9, F10, SFTPB, MAPK11, MUC16, GSTM4, GCH1, PITRM1, LEP, GNB3, AKAP12, DRD4, CDK4, MTHFR,
ROS1, TAP1, CDC42, NAMPT, HP, CTCFL, MSTN, ADIPOR1, SMPD1, IL1B, ID4, DHFR, CDKN1A, HOTAIR, IL6, GSTA1, JPH3, PPARG, LGALS2, IGF2, MMP1, ADRA2B, ICAM1, PGF, TPD52,
IL10, CYP7B1, CDKN2A, TSHZ1, APLN, FLG, FYN, GSTP1, TP53, HLA-B, FABP2, SLC30A6, CLIC1, CYP2C9, ERCC2, CD14, SNURF, BDKRB2, KRAS, PKD1, ST13, EXO1, ZNF217, SLC1A3, MAPK3,
CTLA4, SLC6A2, FABP1, CLDN7, DRD2, MEFV, LIN28B, CDKN1B, AOC1, GSTM3, TGFB1, CYP3A4, NPM1, PEPD, COL3A1, TNF, ATM, GAP43, ERBB2, SLC30A4, PTEN, IL1A, CD24, SH3PXD2A, CXCL10,
CDK1, ADIPOQ, ABCB1, BCL2, CXCL8, RB1, PON1, MYC, WFIKKN2, GSTT1, CD40LG, SRC, CCND1, CRP, COX4I1, SELP, VCAM1, NOS3, MYO7B, HSD3B1, MIR29B1, FBXO31
